# SPDEF (SAM pointed domain containing ETS transcription factor) (part 1 of 2)

Organism: Homo sapiens
Source: UniBind robust binding sites
Method: ChIP-seq peaks with a well-placed motif match, within 1000 bases of a transcription start site; from most of the collection's experiments

Genes with a site, most supported first (3221):
ENSG00000225880, LINC01128, ENSG00000230021, PLEKHN1, LINC01770, ATAD3A, ACOT7, PARK7, RERE, ENSG00000232208, CTNNBIP1, CASZ1, MTOR, AGTRAP, VPS13D, DHRS3, ENSG00000288927, ZBTB17, RNU1-2, BX284668.6, ENSG00000290122, LINC02783, LOC124903871, AL139254.3, MUL1,
LYPLA2, PNRC2, ENSG00000284657, RPS6KA1, ENSG00000289452, ARID1A, ENSG00000290006, GPATCH3, TMEM222, MAP3K6, EYA3, AL353622.2, MED18, PHACTR4, TAF12, ENSG00000229388, AL360012.1, RNU11, SRSF4, PTPRU, PEF1, ENSG00000235790, AC114488.3, HDAC1, RBBP4,
TSLIG1, S100PBP, YARS1, HMGB4, SF3A3, UTP11, MACF1, PPIEL, PPIE, ZMPSTE24, ENSG00000259943, ZMYND12, PPCS, PPIH, ZNF691, ZNF691-DT, EBNA1BP2, CFAP57, MIR6733, DMAP1, TMEM53, ARMH1, AKR1A1, TMEM69, NSUN4,
KTI12, AL445685.1, ENSG00000285839, TXNDC12, SCP2, NDC1, YIPF1, MYSM1, AL592431.1, NFIA, ITGB3BP, EFCAB7, ENSG00000234784, MIER1, GNG12-AS1, CRYZ, TYW3, BCL10, ENSG00000223653, GBP2, MTF2, DR1, ENSG00000223745, BCAR3, MIR760,
AL049796.1, LOC124905716, SLC44A3-AS1, AGL, SLC35A3, AC118553.1, ENSG00000283761, TRMT13, SASS6, EXTL2, SLC30A7, AC104506.1, CLCC1, PSMA5, RBM15, RBM15-AS1, LAMTOR5, LAMTOR5-AS1, DDX20, LOC101928718, TRIM33, LOC105378933, AL139420.2, EMBP1, AL592494.2,
POLR3C, RNF115, RNVU1-3, BOLA1, H2AC21, SF3B4, RPRD2, TARS2, ENSG00000203804, ENSG00000289457, LYSMD1, ENSG00000163156, PSMD4, ZNF687, ZNF687-AS1, RFX5, RFX5-AS1, THEM4, AL450992.1, SPRR2D, SPRR2A, SPRR2E, SPRR2C, ENSG00000238279, S100A16,
GATAD2B, LOC101928059, RPS27, TPM3, UBAP2L, LTAP1, HAX1, PYGO2, ENSG00000271380, SHC1, CKS1B, FLAD1, ADAM15, TRIM46, KRTCAP2, MUC1, THBS3, MTX1, GBA1, FDPS, RUSC1, RUSC1-AS1, ENSG00000227773, MSTO1, GON4L,
KHDC4, LMNA, SLC25A44, ENSG00000289593, BCAN-AS2, NES, METTL25B, ISG20L2, LINC02772, ENSG00000233712, OR10T2, IFI16, PIGM, DCAF8, DCAF8-DT, COPA, NCSTN, ENSG00000233691, USF1, ENSG00000289121, DEDD, UFC1, SDHC, AL592295.4, AL592295.5,
NUF2, RGS5, LOC127814295, MGST3, ALDH9A1, ENSG00000215838, UCK2, TMCO1, CD247, AL359962.3, TIPRL, SFT2D2, BLZF1, NME7, GORAB, GORAB-AS1, VAMP4, METTL13, PIGC, KLHL20, DARS2, CENPL, CACYBP, LOC105371622, OVAAL,
IER5, ENSG00000289589, LHX9, NR5A2, DDX59, DDX59-AS1, ELF3, ENSG00000234678, AL691482.3, PPP1R12B, KLHL12, TMEM183A, MYBPH, ATP2B4, ZC3H11A, ZBED6, SNRPE, RBBP5, AC244034.2, YOD1, PLXNA2, LAMB3, UTP25, HHAT, LINC02608,
NSL1, TATDN3, RPS6KC1, CENPF, RRP15, MTARC2, MIA3, DISP1, CAPN2, AL596330.2, ENSG00000270598, ENSG00000275406, TRIM11, AL139288.1, RNF187, ENSG00000279306, RNA5SP18, RHOU, ABCB10, COG2, GNPAT, FSAF1, SPRTN, EXOC8, TSNAX,
TSNAX-DT, TSNAX-DISC1, ENSG00000287856, PCNX2, ENSG00000251508, COA6, COA6-AS1, LINC01132, ENSG00000289377, ENSG00000258082, ARID4B, GGPS1, TBCE, LOC124904559, ENSG00000229291, HEATR1, MTR, MAP1LC3C, ZNF670-ZNF695, ZNF670, ZNF669, ENSG00000290683, LARP4B, AL731533.1, MANCR,
ENSG00000242147, ENSG00000285988, KIN, ATP5F1C, SFTA1P, DHTKD1, CDC123, NUDT5, FAM107B, RPP38, RPP38-DT, NMT2, MINDY3, MIR1915HG, MIR1915, COMMD3, COMMD3-BMI1, ENSG00000279029, ENKUR, ACBD5, AL160291.1, MAP3K8, ENSG00000289874, EPC1, CCDC7,
ENSG00000286409, ENSG00000233387, RNU6ATAC11P, HNRNPF, ENSG00000226808, ASAH2B, AL589794.2, CSTF2T, DKK1, PRKG1-AS1, LOC105378305, ZWINT, LOC124902546, ENSG00000233643, ARID5B, ADO, REEP3, AC022387.2, SLC25A16, DDX50, AIFM2, DNAJB12, MICU1, P4HA1, ECD,
FAM149B1, SEC24C, LOC124902453, POFUT4, ENSG00000279689, ZSWIM8, POLR3A, SFTPA1, ANXA11, ENSG00000226659, AL138767.1, PAPSS2, ATAD1, CFL1P1, PANK1, RNU6-740P, CPEB3, MARCHF5, IDE, KIF11, ENSG00000237417, MYOF, CEP55, HELLS, TCTN3,
ZNF518A, AC021037.1, TM9SF3, FRAT1, FRAT2, ENSG00000225850, ZDHHC16, EXOSC1, HPS1, HPS1-AS1, ENSG00000289758, BLOC1S2, SCD, ENSG00000231188, HIF1AN, LZTS2, SFXN3, KAZALD1, KAZALD1-DT, ENSG00000288844, GBF1, ENSG00000166272, GSTO1, XPNPEP1, SMNDC1,
ACSL5, ZDHHC6, VTI1A, CASP7, SHTN1, AC023283.1, PDZD8, RAB11FIP2, CASC2, GRK5, ENSG00000228485, WDR11, WDR11-DT, DMBT1, BUB3, LHPP, FAM53B, CTBP2, AL157888.1, CYP2E1, BET1L, RIC8A, SIRT3, PSMD13, PHRF1,
EPS8L2, RPLP2, TSPAN4, CTSD, ZNF195, RHOG, FHIP1B, CNGA4, TRIM3, RRP8, ILK, AC091564.2, PPFIBP2, EIF3F, RIC3, RIC3-DT, ENSG00000255159, TMEM9B, ENSG00000254860, ZNF143, ZNF143-AS1, WEE1, AC011092.3, AMPD3, CTR9,
LOC124902629, ENSG00000289919, ENSG00000255400, RASSF10, ENSG00000254670, CYP2R1, TSG101, ENSG00000289499, UEVLD, SPTY2D1, ENSG00000171714, LIN7C, BDNF-AS, ARL14EP, ARL14EP-DT, HIPK3, CD59, NAT10, CD82, LINC02716, ENSG00000255007, AMBRA1, ZNF408, ARHGAP1, MADD,
PSMC3, CELF1, KBTBD4, NDUFS3, CNOT12, AP000781.1, SLC43A1, TIMM10, ZDHHC5, SELENOH, ENSG00000254732, LPXN, ZFP91, ENSG00000255073, FAM111B, ENSG00000289635, FAM111A, FAM111A-DT, LOC100422399, PATL1, RN7SKP192, MRPL16, TKFC, DDB1, TMEM216,
CPSF7, SDHAF2, ENSG00000256591, INCENP, AP002793.1, B3GAT3, INTS5, SNORA57, CSKMT, ENSG00000255432, C11orf98, LBHD1, UQCC3, UBXN1, WDR74, RNU2-2, SLC3A2, SNHG1, SNORD25, SNORD26, PRDX5, TRMT112, SF1, ENSG00000269038, ZNHIT2,
AP003068.3, ENSG00000278952, SYVN1, CDC42EP2, LOC105369344, ZNRD2, ENSG00000260233, PCNX3, KAT5, CFL1, MUS81, FIBP, SART1, BANF1, EIF1AD, SF3B2, KLC2, LOC124902694, RAB1B, ENSG00000254762, B4GAT1, B4GAT1-DT, DPP3, ENSG00000255517, KDM2A,
ANKRD13D, AP001885.2, RPS6KB2, AIP, NUDT8, ACY3, CTTN, ENSG00000246889, ALG1L9P, ANAPC15, CLPB, MRPL48, PAAF1, COA4, UVRAG, ENSG00000255507, EMSY, EMSY-DT, INTS4, ALG8, KCTD21-AS1, PRCP, DDIAS, PCF11, CCDC90B,
ENSG00000255234, HIKESHI, ME3, FZD4, FZD4-DT, CHORDC1, ENSG00000280367, TAF1D, BKGD, ENSG00000284057, FUT4, FAM76B, CEP57, CCDC82, JRKL, CEP126, BIRC2, ENSG00000288833, TMEM123, PDGFD, RDX, MPZL3, ENSG00000255239, VPS11, LOC124902769,
DPAGT1, ENSG00000289124, NLRX1, NECTIN1, ENSG00000254854, ARHGEF12, MIR100HG, JHY, ZNF202, ENSG00000290080, MSANTD2, MSANTD2-AS1, STT3A, ENSG00000149557, HYLS1, KDM5A, CCDC77, AC005865.2, ENSG00000291189, FERRY3, RAD51AP1, SCNN1A, VAMP1, NCAPD2, MRPL51,
NOP2, ING4, AC125494.1, LRRC23, C12orf57, RNU7-1, U47924.2, EMG1, PHB2, ENSG00000290146, NECAP1, ENSG00000279865, FAM66C, FAM86FP, AC092745.5, KLRC4, ENSG00000255819, ETV6, BORCS5, LOH12CR2, APOLD1, H4C16, H2AJ, ENSG00000289909, PYROXD1,
RECQL, GOLT1B, LDHB, ENSG00000285854, C2CD5, ENSG00000250166, AC022509.3, SSPN, SSPN-AS1, AC022509.4, PTHLH, ENSG00000257599, CAPRIN2, LINC00941, AC010198.1, DDX11, DDX11-AS1, ENSG00000233381, ENSG00000276058, AMN1, AMN1-AS1, RESF1, ENSG00000255760, BICD1, BICD1-AS1,
ALG10, ALG10B, CPNE8, LRRK2, LINC01779, GXYLT1, PRICKLE1, LOC124902923, HDAC7, VDR, AC121338.2, SENP1, PFKM, CCDC184, CCNT1, CACNB3, PRKAG1, KMT2D, RHEBL1, TUBA1B, ENSG00000258017, TUBA1A, TMBIM6, BCDIN3D, COX14,
AC074032.1, TFCP2, GALNT6, NR4A1, KRT8, KRT18, EIF4B, TNS2, TNS2-AS1, SLC61A1, SP1, ATP5MC2, HOXC6, HOXC5, TMT1B, CD63, PYM1, RAB5B, RPS26, AC034102.3, ERBB3, RPL41, ZC3H10, MYL6B, SMARCC2,
AC073896.4, ENSG00000144785, CNPY2, TIMELESS, NACA, R3HDM2, R3HDM2-DT, GLI1, PIP4K2C, METTL1, EEF1AKMT3, ENSG00000257921, USP15, MIR6125, MON2, XPOT, RASSF3, RASSF3-AS1, LLPH, LLPH-DT, TMBIM4, ENSG00000228144, SAXO6, MDM2, BEST3,
CNOT2, PRANCR, ZFC3H1, TBC1D15, CAPS2, PHLDA1, PPP1R12A, PPP1R12A-AS1, METTL25, CCDC59, KITLG, LOC105369885, AC010201.3, AC010201.1, ENSG00000139323, POC1B-GALNT4, ENSG00000257725, AC126178.1, ENSG00000257512, CRADD, TMCC3, FGD6, METAP2, LTA4H, LINC02453,
SCYL2, DEPDC4, RPS6P19, GNPTAB, DRAM1, NUP37, PARPBP, IGF1, HSP90B1, TTC41P, MIR3652, TXNRD1, TCP11L2, POLR3B, CRY1, AC078929.1, ABTB3, PWP1, PRDM4, SART3, KCTD10, UBE3B, C12orf76, ATXN2, ATXN2-AS,
SDSL, FBXO21, SUDS3, LOC124903031, PRKAB1, PRKAB1-AS1, COX6A1, ENSG00000111780, COQ5, RNF10, LOC128071547, POP5, P2RX4, ANAPC5, VPS33A, ENSG00000256861, RSRC2, KNTC1, HIP1R, ENSG00000280138, VPS37B, MPHOSPH9, KMT5A, RNU6-927P, ANKLE2,
CHFR, ENSG00000236617, ZNF268, MICU2, LINC00540, C1QTNF9, PARP4, CPAP, MTMR6, RNF6, AL138966.2, MTIF3, ENSG00000289827, HSPH1, FRY, ENSG00000237637, N4BP2L2, PROSER1, NHLRC3, CCDC122, LACC1, TPT1, ENSG00000170919, AL138963.4, COG3,
RB1, RB1-DT, NEK5, LOC101929657, VPS36, DIS3, PIBF1, CLN5, ENSG00000283208, ENSG00000225579, NDFIP2, NDFIP2-AS1, SPRY2, DNAJC3, DNAJC3-DT, GPR183, TM9SF2, ENSG00000203441, PCCA, ENSG00000274605, ERCC5, LIG4, RAB20, ENSG00000290808, ARHGEF7,
AL353704.1, ADPRHL1, CHAMP1, CCNB1IP1, TEP1, SUPT16H, LOC107984643, CHD8, METTL3, TRAV21, TRD-AS1, TRAJ8, TRAJ7, ENSG00000259003, ENSG00000259054, MRPL52, LRP10, HAUS4, MIR4707, PSMB5, HOMEZ, THTPA, AP1G2, IRF9, TM9SF1,
ENSG00000288820, TINF2, ENSG00000289979, SCFD1, AP4S1, STRN3, DTD2, ENSG00000203546, AL352984.1, BAZ1A-AS1, PPP2R3C, PRORP, ENSG00000258790, PSMA6, AL133163.2, ENSG00000289903, GEMIN2, TRAPPC6B, LINC02303, LRR1, RPS29, DNAAF2, SAV1, AL365295.1, LINC02331,
SOCS4, WDHD1, TIMM9, KIAA0586, JKAMP, L3HYPDH, PCNX4, PCNX4-DT, PPM1A, PRKCH, PPP2R5E, ENSG00000261242, SGPP1, GPX2, AL139022.2, MAX, CCDC196, ATP6V1D, EIF2S1, ARG2, EXD2, SRSF5, COX16, MAP3K9, MAP3K9-DT,
SIPA1L1-AS1, ENSG00000239544, RBM25, MIDEAS, ZNF410, BBOF1, ENTPD5, ALDH6A1, LIN52, ABCD4, GPATCH2L, AC016526.4, ALKBH1, SLIRP, GTF2A1, GTF2A1-AS1, AL352955.1, PTPN21, TTC8, LYSET, MOAP1, ENSG00000259066, UBR7, GON7, CCNK,
MIR151B, ZNF839, TNFAIP2, ENSG00000259717, ENSG00000289917, AL132712.1, IGHV1-67, MTMR10, ENSG00000259720, AVEN, EMC7, PGBD4, EMC4, LPCAT4, FSIP1, LOC105370941, LOC105376713, UBR1, CCNDBP1, AC068724.1, LOC124903478, CTDSPL2, ENSG00000259595, SPG11, PATL2,
AC051619.7, SLC28A2-AS1, AC051619.11, SQOR, GALK2, DTWD1, FAM227B, SPPL2A, AC020891.1, TMOD3, MAPK6, LEO1, ATOSA, RAB27A, CCPG1, PIERCE2, AC068726.1, POLR2M, MINDY2, MINDY2-DT, GTF2A2, ENSG00000273721, ICE2, RORA-AS1, AC103740.2,
SNX1, CIAO2A, CSNK1G1, TRIP4, ZNF609, CLPX, SLC24A1, INTS14, DENND4A, SNAPC5, MIR4512, ZWILCH, RPL4, AAGAB, IQCH, MAP2K5, MAP2K5-DT, UACA, PKM, ARIH1, ENSG00000261423, BBS4, HIGD2B, ADPGK, UBL7,
UBL7-DT, ULK3, RPP25, SNUPN, IMP3, AC105020.6, ENSG00000278991, SKIC8, AC090607.5, MTHFS, AC015871.7, ABHD17C, AC023302.1, MESD, RPS17, ENSG00000278013, ENSG00000284803, SNHG21, AC105339.6, RAMAC, BTBD1, MIR4515, ENSG00000176700, ENSG00000291159, NMB,
PDE8A, ENSG00000259375, FANCI, POLG, POLG-DT, TICRR, WDR93, PEX11A, AP3S2, RN7SL346P, GDPGP1, CIB1, ENSG00000284626, ZNF774, BLM, CRTC3-AS1, UNC45A, HDDC3, SLCO3A1, AC106028.2, AC106028.4, ENSG00000258754, FAM169BP, TTC23, AC015660.5,
AC015712.1, GCAWKR, SNRPA1, SNRPA1-DT, TM2D3, ENSG00000289028, METTL26, ANTKMT, LMF1, MAPK8IP3, TBL3, ENSG00000277602, RNPS1, ENSG00000260778, ABCA3, ABCA17P, ENSG00000215154, LOC652276, SRRM2, SRRM2-AS1, FLYWCH2, PAQR4, MMP25, ZNF263, TIGD7,
ZNF75A, LOC105371062, GLIS2, HMOX2, NMRAL1, DNAAF8, ANKS3, ENSG00000140650, TMEM186, ATF7IP2, Metazoa_SRP, GSPT1, PARN, RRN3, ENSG00000260735, NDE1, MARF1, MIR484, LOC100133137, ENSG00000280265, REXO5, ERI2, ABCA15P, ENSG00000283421, RRN3P1,
EEF2K, SMG1P1, RRN3P3, ENSG00000291060, COG7, LOC124903667, UBFD1, EARS2, NDUFAB1, PALB2, DCTN5, PLK1, ZKSCAN2, ZKSCAN2-DT, KATNIP, GTF3C1, CLN3, ENSG00000261832, SH2B1, TUFM, MAZ, AC009133.2, ENSG00000280607, ENSG00000238045, ENSG00000288983,
FBRS, PHKG2, AC026471.4, ARMC5, AC026471.1, DNAJA2, DNAJA2-DT, LONP2, N4BP1, ENSG00000289119, CHD9, RPGRIP1L, FTO, HERPUD1, RSPRY1, KATNB1, ENSG00000288753, USB1, ZNF319, CFAP20, ENSG00000260927, GINS3, AC009118.2, GOT2, ENSG00000245768,
ENSG00000246898, ENSG00000260851, CBFB, TRADD, FBXL8, HAS3, NIP7, COG8, CYB5B, NQO1, NQO1-DT, DDX19A, DDX19A-DT, COG4, SF3B3, ENSG00000260156, CMTR2, LOC102723786, ENSG00000261348, AP1G1, ATXN1L, IST1, DHX38, TXNL4B, MLKL,
ADAT1, ENSG00000166848, MON1B, DYNLRB2, ENSG00000259867, CMC2, HSD17B2, ZDHHC7, ZNF778, ZNF778-DT, DRC4, AC133919.1, LINC02193, RPH3AL, ENSG00000262294, VPS53, GEMIN4, DBIL5P, OVCA2, AC090617.10, HIC1, MNT, RAP1GAP2-AS1, CTNS, SHPK,
ENSG00000262304, RNF167, SLC25A11, PFN1, NUP88, RPAIN, C1QBP, NLRP1, PIMREG, ENSG00000215067, RNASEK, SLC16A13, DLG4, PHF23, ELP5, CTDNEP1, WRAP53, DNAH2, ENSG00000288748, ENSG00000288929, CYB5D1, NAA38, ENSG00000280046, CNTROB, TRAPPC1,
ALOXE3, HES7, VAMP2, MIR4521, AURKB, SLC25A35, AC087501.2, USP43, AC118755.2, ELAC2, ZNF286A, ENSG00000255104, TTC19, ZSWIM7, PEMT, AC020558.1, DRC3, TOM1L2, FOXO3B, ZNF286B, TVP23B, TMEM11, TMEM11-DT, SYPL1P2, PYY2,
TNFAIP1, IFT20, POLDIP2, VMA12, ENSG00000258924, BLTP2, RPL23A, SNORD42B, FLOT2, AC024267.6, PHF12, MYO18A, ABHD15, RNU6-920P, NSRP1, AC104984.2, hsa-mir-423, MIR423, MIR3184, Y_RNA, ATAD5, RPS17P3, TEFM, MYO1D, MYO1D-DT,
CCL2, RFFL, SLFN5, AC022916.1, PEX12, MMP28, LHX1-DT, HNF1B, ARHGAP23, MLLT6, AC006449.2, LOC100287808, PCGF2, CWC25, MIR4727, ERBB2, PGAP3, MIEN1, PSMD3, WIPF2, KRT10-AS1, KRT15, P3H4, FKBP10, ACLY,
ODAD4, NKIRAS2, DNAJC7, RAB5C, ENSG00000267261, ENSG00000267658, COASY, PSMC3IP, AC067852.5, TUBG1, RETREG3, VPS25, CNTD1, COA3, BECN1, PSME3, MIR6781, PTGES3L-AARSD1, RUNDC1, PTGES3L, VAT1, NBR1, ENSG00000267002, TMEM106A, LOC124904138,
LINC00910, RNU2-4P, ENSG00000288909, DHX8, ETV4, TMEM101, G6PC3, GJC1, HEXIM2, ENSG00000224505, GOSR2, ENSG00000261886, ENSG00000262633, RPRML, ENSG00000291209, ENSG00000263293, OSBPL7, SP2, ENSG00000264920, NFE2L1, NFE2L1-DT, CBX1, SNX11, ENSG00000244649, LINC03057,
SLC35B1, AC015795.1, FAM117A, KAT7, AC005921.2, ANKRD40, AC005920.1, AC005920.3, NME1-NME2, NME1, NME2, MBTD1, UTP18, TRIM25, AC015912.3, MRPS23, TRIM37, LOC124904039, PRR11, SKA2, SMG8, CLTC, AC091271.1, VMP1, PTRH2,
APPBP2, ENSG00000259349, INTS2, TACO1, CCDC47, DDX42, SMARCD2, SNORD104, SNHG25, SNORA50C, ENSG00000281311, POLG2, DDX5, CEP95, PSMD12, PITPNC1, NOL11, AMZ2, AC005332.1, LINC01482, LINC01483, KCNJ2, KCNJ2-AS1, CDC42EP4, CD300LF,
MRPL58, SLC16A5, NT5C, ENSG00000279035, NUP85, SLC25A19, GRB2, MIR3678, WBP2, ACOX1, TEN1, TEN1-CDK3, SEPTIN9, SYNGR2, PGS1, MIR657, MIR3065, MIR338, SLC38A10, CCDC137, OXLD1, DCXR, DCXR-DT, CYBC1, AC132938.6,
MYL12A, AP005329.3, TGIF1, GAPLINC, ENSG00000262001, MTCL1, GACAT2, AP000864.1, NDUFV2, ENSG00000265257, ENSG00000288939, RALBP1, MIR6788, GNAL, AP005137.2, MPPE1, AP001269.4, ANKRD20A5P, CYP4F35P, ESCO1, RIOK3, RMC1, ENSG00000289867, ZSCAN30, ZNF271P,
AC011815.1, ELP2, SLC39A6, ENSG00000288917, AC023043.4, PIK3C3, RNU6-1131P, SKOR2, LIPG, ELAC1, ENSG00000267699, POLI, ENSG00000277324, RAB27B, WDR7, TXNL1, ATP8B1-AS1, RELCH, PIGN, SERPINB8, LOC105372165, RTTN, LOC105372180, LINC02864, HSBP1L1,
RBFA, TXNL4A, AC090360.1, TMEM259, CIRBP, RPS15, UQCR11, ENSG00000267059, ATP8B3, HMG20B, PIAS4, YJU2, ENSG00000280247, DPP9, ENSG00000290068, VMAC, ENSG00000267314, TRIP10, GPR108, SH2D3A, XAB2, PET100, ENSG00000268400, ZNF414, ZNF562,
ICAM3, CDC37, MIR1181, SWSAP1, AC024575.1, ZNF833P, ZNF799, ENSG00000268744, ZNF443, ENSG00000268870, ENSG00000196826, ZNF564, ZNF791, ZNF490, WDR83OS, ENSG00000269590, JUNB, RTBDN, FARSA, CALR, TRMT1, IER2, AC011446.3, IL27RA, AC022098.2,
MISP3, ENSG00000267147, AC005785.1, AP1M1, AC020911.3, TMEM38A, SMIM7, ENSG00000268790, USE1, B3GNT3, CCDC124, PIK3R2, ENSG00000268173, ENSG00000269145, SUGP1, MAU2, TSSK6, NDUFA13, ENSG00000258674, ZNF101, ZNF708, ZNF724, ZNF91, ZNF681, ZNF276-AS1,
ZNF254, AC092279.1, CEP89, FAAP24, LRP3, LSM14A, ZNF302, SCGB2B2, ENSG00000279329, LINC02965, ZNF792, LSR, FFAR2, RBM42, COX6B1, ENSG00000226510, KMT2B, LIN37, CAPNS1, ZNF565, ZNF461, ZNF567, ENSG00000225975, ZNF850, ZNF570
